# trans-Golgi network membrane

Organism: Canis lupus familiaris
Source: Gene Ontology annotations
Aspect: cellular component
Evidence codes: IBA biological aspect of ancestor; IEA electronic annotation; ISS sequence or structural similarity

The lipid bilayer surrounding any of the compartments that make up the trans-Golgi network.

Genes annotated directly (5):
- FUT9 (fucosyltransferase 9): located in, ISS; IEA
- RAB11A (RAB11A, member RAS oncogene family): located in, ISS; IEA
- CD2AP (CD2 associated protein): is active in, IEA
- MYO1B (myosin IB): colocalizes with, IEA
- ATP7A (ATPase copper transporting alpha): is active in, IEA | located in, IEA

Genes annotated directly: located in, IEA (19):
A0A8I3PRT5, AFTPH, ARFIP1, ARFIP2, BPNT2, CALN1, CLIP3, CRACR2B, KIAA0319L, LGR5, MMP24, PLD4, RAB11FIP3, RAB31, SCAMP4, SLC30A6, ST3GAL1, STX11, TMEM165

Genes annotated directly: is active in, IBA | located in, IEA (11):
SCAMP5, PICK1, SLC9A8, LOC102152274, TEPSIN, SCAMP3, TMEM79, CABP7, CLBA1, SCAMP2, SCAMP1

Identifier: GO:0032588
Synonyms: trans Golgi network membrane
Parent terms: is a organelle membrane; part of trans-Golgi network
